Organism: Homo sapiens
Source: Rat Genome Database disease ontology annotations
Evidence codes: EXP inferred from experiment; IAGP association of genotype and phenotype; ISO sequence orthology

Genes annotated directly (38):
- IL12A (interleukin 12A): EXP from CTD PMID:16369138
- ABCA12 (ATP binding cassette subfamily A member 12): IAGP from ClinVar PMID:19664001
- OPRD1 (opioid receptor delta 1): ISO PMID:21377399
- PRKCD (protein kinase C delta): EXP from CTD PMID:30366073
- CCL20 (C-C motif chemokine ligand 20): ISO PMID:16469832
- FASLG (Fas ligand): ISO PMID:18410517
- TNF (tumor necrosis factor): EXP from CTD PMID:16369138
- TRPV1 (transient receptor potential cation channel subfamily V member 1): ISO PMID:15950380
- ACSS1 (acyl-CoA synthetase short chain family member 1): ISO PMID:19187775
- PPP1R21 (protein phosphatase 1 regulatory subunit 21): IAGP from ClinVar PMID:25741868
- CXCL10 (C-X-C motif chemokine ligand 10): ISO PMID:16469832
- VWF (von Willebrand factor): ISO PMID:31237986
- NOS2 (nitric oxide synthase 2): EXP from CTD PMID:24675228
- BTK (Bruton tyrosine kinase): exacerbates, ISO PMID:26581914
- HSF1 (heat shock transcription factor 1): ISO PMID:25996932
- SOD1 (superoxide dismutase 1): EXP from CTD PMID:11731100
- BCL2 (BCL2 apoptosis regulator): ISO PMID:25996932
- MDM2 (MDM2 proto-oncogene): ISO PMID:15777295
- TSHB (thyroid stimulating hormone subunit beta): EXP from CTD PMID:6350720
- PPBP (pro-platelet basic protein): ISO PMID:31237986
- IVD (isovaleryl-CoA dehydrogenase): IAGP from ClinVar PMID:25741868
- GCG (glucagon): EXP from CTD PMID:10464538
- GNRH1 (gonadotropin releasing hormone 1): EXP from CTD PMID:6350720
- IL12B (interleukin 12B): EXP from CTD PMID:16369138
- FAS (Fas cell surface death receptor): ISO PMID:18410517
- TRH (thyrotropin releasing hormone): EXP from CTD PMID:6350720
- TMEM70 (transmembrane protein 70): IAGP from ClinVar PMID:17576681
- CNR1 (cannabinoid receptor 1): EXP from CTD PMID:27149200
- NCF1 (neutrophil cytosolic factor 1): EXP from CTD PMID:30366073
- ZFP91 (ZFP91 zinc finger protein, atypical E3 ubiquitin ligase): EXP from CTD PMID:34942311
- HCRT (hypocretin neuropeptide precursor): EXP from CTD PMID:26799708
- LHB (luteinizing hormone subunit beta): EXP from CTD PMID:6350720
- CIRBP (cold inducible RNA binding protein): severity, ISO PMID:31271215
- TTR (transthyretin): ISO PMID:21377399
- PURA (purine rich element binding protein A): IAGP from ClinVar; IAGP from ClinVar PMID:25741868
- PF4 (platelet factor 4): ISO PMID:31237986
- SELP (selectin P): ISO PMID:31237986
- CHRNB2 (cholinergic receptor nicotinic beta 2 subunit): EXP from CTD PMID:14982698

Further genes annotated to more specific terms (1):
RYR1

Disease: Hypothermia
Lower than normal body temperature, especially in warm-blooded animals.
Identifier: DOID:9002395
Synonyms: Accidental Hypothermia; Accidental Hypothermias; Hypothermias
Parent terms: is a Body Temperature Changes
Child terms with annotated genes: Malignant Hypothermia (1)
